Gene signatures from one study
Organism: Homo sapiens
Source: MSigDB 2026.2.Hs, chemical and genetic perturbations
Publication: Turashvili G et al., PMID 17389037
Datasets: GSE5764

BACKGROUND: Invasive ductal and lobular carcinomas (IDC and ILC) are the most common histological types of breast cancer. Clinical follow-up data and metastatic patterns suggest that the development and progression of these tumors are different. The aim of our study was to identify gene expression profiles of IDC and ILC in relation to normal breast epithelial cells. METHODS: We examined 30 samples (normal ductal and lobular cells from 10 patients, IDC cells from 5 patients, ILC cells from 5 patients) microdissected from cryosections of ten mastectomy specimens from postmenopausal patients. Fifty nanograms of total RNA were amplified and labeled by PCR and in vitro transcription. Samples were analysed upon Affymetrix U133 Plus 2.0 Arrays. The expression of seven differentially expressed genes (CDH1, EMP1, DDR1, DVL1, KRT5, KRT6, KRT17) was verified by immunohistochemistry on tissue microarrays. Expression of ASPN mRNA was validated by in situ hybridization on frozen sections, and CTHRC1, ASPN and COL3A1 were tested by PCR. RESULTS: Using GCOS pairwise comparison algorithm and rank products we have identified 84 named genes common to ILC versus normal cell types, 74 named genes common to IDC versus normal cell types, 78 named genes differentially expressed between normal ductal and lobular cells, and 28 named genes between IDC and ILC. Genes distinguishing between IDC and ILC are involved in epithelial-mesenchymal transition, TGF-beta and Wnt signaling. These changes were present in both tumor types but appeared to be more prominent in ILC. Immunohistochemistry for several novel markers (EMP1, DVL1, DDR1) distinguished large sets of IDC from ILC. CONCLUSION: IDC and ILC can be differentiated both at the gene and protein levels. In this study we report two candidate genes, asporin (ASPN) and collagen triple helix repeat containing 1 (CTHRC1) which might be significant in breast carcinogenesis. Besides E-cadherin, the proteins validated on tissue microarrays (EMP1, DVL1, DDR1) may represent novel immunohistochemical markers helpful in distinguishing between IDC and ILC. Further studies with larger sets of patients are needed to verify the gene expression profiles of various histological types of breast cancer in order to determine molecular subclassifications, prognosis and the optimum treatment strategies.

TURASHVILI_BREAST_CARCINOMA_DUCTAL_VS_LOBULAR_DN
Genes down-regulated in ductal vs lobular carcinoma breast tumor cells. Source: Table 4S.
7 genes: MID1, NEAT1, SEC24A, ASPN, ZBED8, MAOB, VTCN1

TURASHVILI_BREAST_CARCINOMA_DUCTAL_VS_LOBULAR_UP
Genes up-regulated in ductal vs lobular carcinoma breast tumor cells. Source: Table 4S.
23 genes: AHCTF1, BPIFB1, CDH1, CKS2, CPB1, DTL, EPB41L3, GLCCI1, H3C2, LAMP2, MEX3C, MTFR2, OSBPL10, RAB11FIP1, S100P, SLC1A2, STK4, TRNT1, TTC14, TTC3, WASIR1, ZNF121, ZNF678

TURASHVILI_BREAST_DUCTAL_CARCINOMA_VS_DUCTAL_NORMAL_DN
Genes down-regulated in ductal carcinoma vs normal ductal breast cells. Source: Table 2S.
207 genes: ECRG4, SOD2, TNC, MYLK, YBX3, ID4, ELF3, GABRP, SPRED1, CDH3, CP, MUCL1, CHIC2, PSMA3-AS1, SYNPO2, MAP3K1, ATP1A2, AK5, TNFRSF10B, DSG3, USP31, PTN, KCNC4, DST, CSNK1A1, MGP, GATM, PLEKHH2, CCDC9B, ACTG2, ZNF204P, LIN37, DUSP1, GPC3, CMYA5, DEPP1, TRIP6, MMP7, TCIM, PAK3, LAMA3, KRT16, SFRP1, CHL1, SYNM, EGFR, CFD, ELF5, SERPINA1, RRAD, ZBTB16, FOS, LTF, ENSG00000269825, GABRE, KRT5, TM4SF1, ENTREP1, VTCN1, CHI3L1, BBOX1, SAA1, GPM6B, ADAMTS5, BCOR, RHOQ, HOXA9, ULK4, STEAP3, FHOD3, CMTM8, SHISA2, ANKRD18A, TTC6, BHLHE41, CLDN11, HOXA3, CDRT4, MIR23AHG, OXTR, DLG5, RAPGEF2, TSHZ2, AMY1A, TUBB2B, RBPMS, PALMD, ZDHHC3, TRIM29, ARMCX4, SLC12A2-DT, SLC18B1, CDC14B, PKP4, DSC3, EDN3, TFAP2B, ZNF667, ATF3, ANXA1, MAMDC2, CFI, ACTA2, ST3GAL6, TAGLN, SCGB1D2, CAV2, MYBPC1, COL17A1, KLK7, CFAP70, ATP10D, SEC14L1, EGR1, SOCS5, ENOSF1, JCHAIN, MGST1, MAOB, ANPEP, PLEKHS1, FAM110C, OPRPN, TAC1, EHF, DRC11, MAFF, KIT, SCGB2A2, MID1, LAMC2, TFPI2, MIR205, CLDN8, CTSV, FOSB, TGFA, NCOA7, KRT15, APOD, PDZK1IP1, CNN1, CX3CL1, SBSPON, ALDH1A3, KRT23, ZNF37BP, KRT7, RND3, LINC01128, SLC25A37, PI15, SLC71A3P, KRT6B, PDLIM3, RCAN1, PIGR, PTPN21, RAB27A, RARRES1, HOTAIRM1, KRT14, ITGB8, LAMB3, PTX3, PAPLN, SOX9, HMGCS2, ERRFI1, MET, GRAMD2B, DNAAF9, MEGF6, CRYAB, KRT17, TF, FBXO32, MYH11, KIF27, NFIB, PDZK1, RNFT1, PER1, GABARAPL1, IGHA1, SAMD5, CD59, TRAPPC11, KBTBD6, SPIN3, ENSG00000255367, CARMN, MAP2, CCL28, MICAL3, MIR101-1, TRIM2, CNTNAP3, ITGB4, ZNF542P, CYB5R2, CYP4X1, ZNF462, MRPS25, FZD7, SCN4B, SF1

TURASHVILI_BREAST_DUCTAL_CARCINOMA_VS_DUCTAL_NORMAL_UP
Genes up-regulated in ductal carcinoma vs normal ductal breast cells. Source: Table 2S.
48 genes: ALG13, ASPN, CD44, CENPF, CKS2, CLHC1, COL10A1, COL11A1, COL1A1, COL1A2, COL3A1, COL4A1, COL5A2, DCLK1, DDX60, DGKH, DNAJC21, DTL, EDEM3, EIF2AK1, EPB41L3, FAR2, FBN1, FN1, FSIP1, GDPD1, KPNA4, LINC01614, LRRC15, LUM, MBTPS2, MRPL3, NCK1, PNP, POSTN, RET, RRP15, SFRP2, SGO2, SULF1, TLR7, TOP2A, TRIM59, TXNDC9, UBE2D1, UNC5B, VCAN, ZNF571

TURASHVILI_BREAST_DUCTAL_CARCINOMA_VS_LOBULAR_NORMAL_DN
Genes down-regulated in ductal carcinoma vs normal lobular breast cells. Source: Table 3S.
72 genes: PIGR, PTN, ANXA1, TMEM150C, CX3CL1, CFD, CRYAB, CSNK1A1, ACTA2, ELF3, CADM1, BACH2, ZNF154, DRC11, ZBTB16, ELF5, PLEKHS1, PAK3, ECRG4, NFIB, SENP6, CYB5R2, MAOA, NTRK2, KRT17, RCAN1, ID4, YBX3, ATF3, ZNF204P, SAA1, CRISPLD1, GPM6B, ROPN1, TAGLN, ZNF573, FOSB, ADH1B, GHR, ATP1A2, ACTG2, PDZK1, KRT5, IGHA1, PI15, MYH11, FYB2, SYNM, KRT14, RPL31, SYNPO2, RHOQ, SFRP1, MUCL1, MAMDC2, MIR205, CNN1, CAV1, PSMA3-AS1, FOS, HYCC1, MGP, ATP10D, MYLK, GABRP, CARMN, MMP7, OXR1, SCGB2A2, PROM1, AK5, IQCN

TURASHVILI_BREAST_DUCTAL_CARCINOMA_VS_LOBULAR_NORMAL_UP
Genes up-regulated in ductal carcinoma vs normal lobular breast cells. Source: Table 3S.
74 genes: ANLN, ASPM, ATP2B1, CCNE2, CCT5, COL10A1, COL11A1, COL1A1, COL1A2, COL3A1, COL5A2, CPB1, CSTF2T, CTHRC1, DDX60, DENND1B, DTL, EIF2AK1, EPB41L3, EPS15L1, FANCI, FAR2, FBN1, FN1, FUT8, GDPD1, GLCCI1, GLRX3, HDGFL3, HMMR, IFIT3, INHBA, INTS7, KCMF1, LINC01614, LRR1, LRRC15, MCM9, MELK, MGAT2, MLLT10, MRPL3, MRPL44, NAA25, NBAS, NUSAP1, PNP, PRR11, RAB18, RAC1, RACGAP1, RALGPS2, RBM34, RET, RMND1, RORA, RRP15, SFRP4, SGMS1, STK4, STMP1, SULF1, TBCE, THAP6, TIGAR, TMEM107, TOP2A, TRIM59, TRNT1, UBE2D1, UBE2D2, UNC5B, VCAN, VOPP1

TURASHVILI_BREAST_LOBULAR_CARCINOMA_VS_DUCTAL_NORMAL_DN
Genes down-regulated in lobular carcinoma vs normal ductal breast cells. Source: Table 5S.
92 genes: ACTA2, ACTG2, AK5, APLP2, ATP11B, AZGP1, CA2, CCL28, CDC37L1, CDH1, CGNL1, CITED1, CLIC6, CNN1, CP, CPB1, CX3CL1, CX3CR1, CYB5R2, CYP2J2, CYP4X1, DMD, DST, EFS, EHF, ELF5, ENTPD5, ERICH1, FMO5, FUT8-AS1, GABRP, GALNT3, HAUS1, HIPK2, HNRNPLL, HOOK1, HYCC1, ID4, IL17RB, IL20RA, IRX1, ISM1, ITGA2, ITM2A, KCTD14, KLF8, KRT14, KRT15, KRT17, KRT23, KRT5, KRT6B, LAMB3, LINC02035, LONP2, LYPD6, MAOA, MGP, MMP7, MRPS25, MYBPC1, MYLK, NR3C2, NTRK2, OXTR, PAPOLA, PDK4, PDZK1, PERP, PI15, PIP, PNMA8A, PTGER4, RARRES1, RIOK3, SAA1, SERPINA6, SFRP1, SNTB2, SOCS2, SORL1, SPATA17, STC2, SYNM, TES, TM4SF18, TRIM29, TTC6, UBR3, WLS, ZNF398, ZNF542P

TURASHVILI_BREAST_LOBULAR_CARCINOMA_VS_DUCTAL_NORMAL_UP
Genes up-regulated in lobular carcinoma vs normal ductal breast cells. Source: Table 5S.
69 genes: ADAM12, AEBP1, AGTPBP1, ASAP1, ASPN, BGN, C5AR1, CCN4, CD69, CILP, COL11A1, COL12A1, COL1A1, COL1A2, COL3A1, COL5A1, COL5A2, COL6A3, COL8A1, COMP, CTHRC1, CXCR4, DOCK1, EDNRA, ENPEP, ENSG00000280119, FBN1, FBXO28, FN1, FNDC1, GNA13, GPX8, HSPA6, IFI44, IGF1, INHBA, LAMB1, LOX, LRRC15, LYZ, MICAL2, MIR1245A, MXRA5, NAA15, PLXDC1, PLXNC1, POSTN, PRC1, PRRX1, RAB18, RAP2C, RGS1, SFRP2, SMCHD1, SPAG9, SPARC, SSR1, SULF1, SULF2, TAGAP, THBS2, THY1, TIE1, UBTD2, UXS1, VCAN, WIPF1, ZEB1, ZNF117

TURASHVILI_BREAST_LOBULAR_CARCINOMA_VS_LOBULAR_NORMAL_DN
Genes down-regulated in lobular carcinoma vs normal lobular breast cells. Source: Table 6S.
74 genes: GMFB, ASAP1, GNA13, CDK8, CXCR4, COL1A1, TACC3, POSTN, THBS4, ECT2, PRRX1, VCAN, MMP11, CCN4, COL8A1, EPPK1, RGS1, COL5A2, BTN3A3, SRPX, NEAT1, ASPN, PDE8A, MIR1245A, COL1A2, TAGAP, ZNF823, UGCG, RABEP2, COL4A1, RFTN1, C5AR1, ADAM12, COL3A1, LAMB1, STK39, COL5A1, LYZ, BGN, COL4A2, LOX, FBN1, WIPF1, THBS2, SULF2, COL11A1, CAP2, RAB26, LCP2, TMEM65, SFRP2, MMP2, IFI44, SFRP4, LIG3, COL6A3, AEBP1, TYMS, COMP, SAR1B, LRRC15, INVS, CTHRC1, NACA, ZNF805, FN1, TMEM119, SPP1, SLC25A43, MXRA5, PABPC1L, COL10A1, COL12A1, FNDC1

TURASHVILI_BREAST_LOBULAR_CARCINOMA_VS_LOBULAR_NORMAL_UP
Genes up-regulated in lobular carcinoma vs normal lobular breast cells. Source: Table 6S.
97 genes: ACTA2, ADAMTS5, AMDHD1, ANXA3, APLP2, AZGP1, BHLHE41, BORCS7, CA2, CCPG1, CDH1, CGNL1, CHL1, CHPT1, CLIC6, CNN1, CNOT7, CPB1, CRYZ, CYB5R2, CYP2J2, CYP4X1, DERA, DMD, DST, EGFR, EHF, ELF5, ESD, FAM3B, FAM76B, FBXO3, FHOD3, FMO5, GABRP, GPM6B, GRAMD2B, GRIA2, HAUS1, HSDL2, ID4, IL17RB, IL20RA, ISM1, ITGA2, KBTBD7, KCTD18, KRT14, KRT15, KRT17, KRT5, LAMB3, LAMP2, LINC00472, LYPD6, MEX3C, MGST1, MPPED2, MUC6, MYBPC1, MYH11, MYLK, N4BP2L1, NTRK2, OXTR, PAPOLA, PAWR, PDK4, PDZK1, PERP, PGR, PI15, PIGR, PIP, PPP4R4, PPP6C, PTK2, RAB1A, RYR3, SATB1, SERPINA1, SFRP1, SGK3, SMAD2, SORL1, STC2, SYNM, THRB, TM4SF18, TOM1L1, TRIM2, TRIM29, TULP4, VPS35, WIF1, WLS, ZBTB16

TURASHVILI_BREAST_NORMAL_DUCTAL_VS_LOBULAR_DN
Genes down-regulated in normal ductal and normal lobular breast cells. Source: Table 1S.
7 genes: RHOBTB3, ZNF117, EHBP1, DCN, ARHGEF9, MBTPS2, TSPAN5

TURASHVILI_BREAST_NORMAL_DUCTAL_VS_LOBULAR_UP
Genes up-regulated in normal ductal and normal lobular breast cells. Source: Table 1S.
65 genes: KRT6B, PAWR, PHF20L1, GLUD1, COL27A1, MAK16, MTMR4, ZSWIM7, RBM26-AS1, ZBTB8A, CLCN3, TRNT1, DNAH1, MR1, ZNF823, ADNP, NR4A2, PMEPA1, SMAD5, GATM, KRT23, PNMA8A, PBLD, ATF3, CHML, RIDA, CX3CL1, LOXL1-AS1, DBR1, LRCH3, ZNF407-AS1, ZYG11B, RPE, PTX3, USP25, FRMD4B, SKP2, VIPAS39, AFG2B, DCAF8, ERI1, EPPK1, EXOSC8, GABRP, VPS13B, MAFF, COQ10B, ACACB, SMUG1, PPHLN1, GALNT3, ST3GAL6, PDE4DIP, RFXAP, KLF11, ZNF250, MYO1D, PLEKHS1, CYRIA, SMG8, FOSB, MAP4K5, TMPRSS3, CCL28, MTAP
